GO term: positive regulation of adherens junction organization
Species: Macaca mulatta
Database: Gene Ontology annotations
Description: Any process that activates or increases the frequency, rate or extent of adherens junction organization.
Identifier: GO:1903393
Synonyms: positive regulation of adherens junction assembly and maintenance; positive regulation of adherens junction organisation; up regulation of adherens junction assembly and maintenance; up regulation of adherens junction organisation; up regulation of adherens junction organization; up-regulation of adherens junction assembly and maintenance
Parent terms: is a positive regulation of cellular component organization; is a regulation of adherens junction organization
Regulates: positively regulates adherens junction organization
Aspect: biological process
Evidence codes: IBA biological aspect of ancestor; IEA electronic annotation

Genes annotated directly (2):
- ADD1 (adducin 1): involved in, IBA; IEA
- PTPN23 (protein tyrosine phosphatase non-receptor type 23): involved in, IEA
